microRNA set: URM1
Species: Homo sapiens
Database: miEAA, NPInter mature

microRNAs (16):
hsa-miR-520g-3p hsa-miR-548k hsa-miR-23b-3p hsa-miR-105-3p hsa-miR-4326 hsa-miR-708-3p hsa-miR-3173-3p hsa-miR-518a-3p hsa-miR-520h hsa-miR-3139 hsa-miR-28-3p hsa-miR-657 hsa-miR-527 hsa-miR-23a-3p hsa-miR-1915-3p hsa-miR-29c-3p
